Organism: Homo sapiens
Source: miEAA, miRTarBase mature

microRNAs (3):
hsa-miR-142-3p, hsa-miR-335-5p, hsa-miR-9-5p

microRNA set: C7orf31
